pharyngeal nerve process
Caenorhabditis elegans, WormEnrichr library Anatomy AutoRIF Predicted zscore

Set type: genes predicted for the term from their co-expression with genes already linked to it

Genes (200):
hlb-1, lron-11, olrn-1, jmjd-3.1, cbp-1, daf-5, twk-2, F07C6.4, chd-3, cla-1, mpz-1, ajm-1, apa-2, let-526, dpy-21, nlr-1, vps-50, F39C12.1, egl-2, dep-1, lrk-1, R09E10.5, ZK287.1, anoh-2, lrch-1,
zag-1, pqn-87, zfh-2, toca-1, par-1, ptp-1, unc-70, daf-3, daf-8, lrp-2, chts-1, unc-34, hmr-1, sup-37, src-1, Y54G2A.26, vab-15, rsf-1, egl-10, rbc-1, syd-1, frm-3, unc-10, col-99, crb-1,
Y75B8A.6, ncam-1, gbb-1, frm-5.1, gck-4, mab-20, jac-1, rig-3, dyn-1, ten-1, nhl-3, unc-79, set-19, rpi-2, vab-1, phkb-1, sea-2, sma-1, ddr-1, fln-2, cam-1, efn-4, grdn-1, ptp-3, toe-4,
gei-8, unc-16, hecd-1, bam-2, let-765, plc-1, unc-5, F26F12.3, max-1, pqn-41, coh-1, plx-1, Y50D7A.8, tub-2, jip-1, F28E10.1, plx-2, F46H5.4, unc-26, ddr-2, spc-1, che-3, cst-2, kpc-1, scd-1,
fmi-1, igcm-1, unc-68, dpy-22, cdh-9, chd-7, unc-40, myrf-2, unc-73, R04E5.8, unc-2, egl-27, Y39G10AR.11, jph-1, sam-10, magi-1, unc-13, F54C8.6, nrx-1, bug-1, cdh-4, tol-1, F10G8.8, B0198.3, Y64G10A.7,
rpm-1, gogo-1, F32B5.7, Y43F8C.3, sel-2, rbc-2, jnk-1, mca-3, unc-44, unc-53, sax-7, cfi-1, nsy-1, T28D6.4, egl-19, sma-9, aex-3, lin-14, klc-2, ebax-1, zoo-1, gfrl-1, mrck-1, nhr-119, C06B8.7,
clec-78, epi-1, sdc-3, fmil-1, F25F8.1, K09F5.6, tag-278, din-1, mig-38, afd-1, elks-1, lin-17, dlg-1, slo-1, set-16, dgk-1, ephx-1, dip-2, ssl-1, aat-3, F47G4.4, shn-1, gpb-1, ldb-1, rig-1,
wdfy-3, lam-2, ctbp-1, tln-1, atgp-1, syd-2, vab-10, lad-2, cnt-2, zfp-1, H11E01.3, lin-59, unc-33, hda-4, cls-3, rga-9, syg-1, dys-1, madd-2, sad-1, cdh-3, W03G11.4, pac-1, syg-2, cdh-1
